# threonine synthase activity

Organism: Macaca mulatta
Source: Gene Ontology annotations
Aspect: molecular function
Evidence codes: IBA biological aspect of ancestor

Catalysis of the reaction: O-phospho-L-homoserine + H2O = L-threonine + phosphate.

Shown not to apply (1):
- THNSL2 (threonine synthase like 2): enables, IBA

Identifier: GO:0004795
Parent terms: is a carbon-oxygen lyase activity, acting on phosphates
